GO term: sweet taste receptor complex
Species: Rattus norvegicus
Database: Gene Ontology annotations
Description: A protein complex which is capable of sweet taste receptor activity.
Identifier: GO:1903767
Parent terms: is a taste receptor complex
Aspect: cellular component
Evidence codes: IBA biological aspect of ancestor; IEA electronic annotation; ISO sequence orthology

Genes annotated directly (2):
- Tas1r2 (taste 1 receptor member 2): part of, IBA; IEA; ISO
- Tas1r3 (taste 1 receptor member 3): part of, IEA; ISO
